Organism: Xenopus laevis
Source: Gene Ontology annotations
Aspect: biological process
Evidence codes: IEA electronic annotation

Genes annotated directly (3):
- ahr.L (aryl hydrocarbon receptor L homeolog): acts upstream of or within, IEA
- ahr.S (aryl hydrocarbon receptor S homeolog): acts upstream of or within, IEA
- ahrr.L (aryl-hydrocarbon receptor repressor L homeolog): acts upstream of or within, IEA

GO term: response to xenobiotic stimulus
Any process that results in a change in state or activity of a cell or an organism (in terms of movement, secretion, enzyme production, gene expression, etc.) as a result of a stimulus from a xenobiotic, a compound foreign to the organism exposed to it. It may be synthesized by another organism (like ampicilin) or it can be a synthetic chemical.
Identifier: GO:0009410
Parent terms: is a response to chemical
Child terms with annotated genes: cellular response to xenobiotic stimulus (3)
